# Connecting Tubule Cell, kidney

Organism: Homo sapiens
Source: Human Reference Atlas ASCT+B tables
Organ: kidney
References: PMID:31249312, PMCID:PMC6597610; https://doi.org/10.1038/s41467-019-10861-2; PMID:32358040; https://doi.org/10.1681/ASN.2020010071

Gene markers (8):
SCNN1G, CALB1, SLC8A1, HSD11B2, GATA3, TRPV5, SCN2A, CDH1

Protein markers (2):
CDH1, GATA3

Located in: Connecting Tubule
